Organism: Homo sapiens
Source: miEAA, NPInter mature

microRNAs (73):
hsa-miR-100-5p, hsa-miR-101-3p, hsa-miR-1197, hsa-miR-1244, hsa-miR-1248, hsa-miR-125a-3p, hsa-miR-1301-3p, hsa-miR-1305, hsa-miR-1324, hsa-miR-140-3p, hsa-miR-141-3p, hsa-miR-155-3p, hsa-miR-15b-3p, hsa-miR-181a-3p, hsa-miR-181b-5p, hsa-miR-181c-3p, hsa-miR-181d-5p, hsa-miR-182-3p, hsa-miR-1825, hsa-miR-186-3p, hsa-miR-1910-5p, hsa-miR-1914-3p, hsa-miR-199a-3p, hsa-miR-199b-3p, hsa-miR-205-3p,
hsa-miR-2053, hsa-miR-22-3p, hsa-miR-3126-3p, hsa-miR-3145-3p, hsa-miR-3185, hsa-miR-323a-3p, hsa-miR-331-3p, hsa-miR-335-3p, hsa-miR-337-3p, hsa-miR-340-3p, hsa-miR-34b-3p, hsa-miR-373-3p, hsa-miR-380-3p, hsa-miR-384, hsa-miR-421, hsa-miR-424-3p, hsa-miR-4251, hsa-miR-4262, hsa-miR-4287, hsa-miR-4313, hsa-miR-4318, hsa-miR-4320, hsa-miR-449c-3p, hsa-miR-495-3p, hsa-miR-502-3p,
hsa-miR-513a-3p, hsa-miR-515-3p, hsa-miR-519e-3p, hsa-miR-520a-3p, hsa-miR-520g-3p, hsa-miR-520h, hsa-miR-525-3p, hsa-miR-526b-3p, hsa-miR-539-5p, hsa-miR-552-3p, hsa-miR-570-3p, hsa-miR-580-3p, hsa-miR-582-3p, hsa-miR-587, hsa-miR-591, hsa-miR-616-3p, hsa-miR-646, hsa-miR-659-3p, hsa-miR-664a-3p, hsa-miR-671-3p, hsa-miR-877-3p, hsa-miR-888-3p, hsa-miR-889-3p

microRNA set: DDX21
